Gene set: SSA4
Species: Saccharomyces cerevisiae
Database: YeastEnrichr library PPI Hubs BioGRID 2018
Set type: interaction partners of the named gene

Genes (56):
COQ3, NMD5, CLG1, CCR4, NAF1, KAP123, DHH1, RPN11, SSE1, CHC1, SUP35, PRE1, CLB2, ERG6, FES1, RPL16A, NMD3, RPL23A, CMR1, RPO31, NAB2, TOM1, YRA1, SSA3, TMA46,
PCL2, IXR1, IGO1, TMA108, PSG1, SSC1, STI1, PAT1, CKB2, MIC60, MSN5, PCL8, SSA2, SSA1, SCP160, CLN3, ISW2, PUF3, SSB1, VID24, RPC82, CEG1, LYS12, SKP1, NUP82,
TDH3, UTP8, PXA1, SPC72, PMP1, GSP1
